Gene set: gilles de la tourette syndrome
Species: Homo sapiens
Database: Harmonizome dataset GWASdb SNP-Disease Associations
Description: A tic disorder that is characterized by multiple physical (motor) tics and at least one vocal (phonic) tic present for more than a year. (Human Disease Ontology, DOID_11119)
Link: http://jjwanglab.org/gwasdb/gwasdb2/gwasdb2/go_trait/DOID:11119
Set type: disease
Association: gene-disease associations by manual GWAS curation
Measurement: genetic association by data aggregation from genome-wide association and other genetic association studies

Genes (283):
COL27A1, POLR3B, PHEX, ELMO1, RGS6, JADE2, SENP7, ME3, KCNV2, PAG1, CACNA2D2, MBP, STYX, CCDC40, TANK, MTUS1, RBFOX3, ZAP70, SYNPR, MUC16, FARP2, EPHX2, PTK2B, PICALM, RFFL,
HDLBP, UNC13C, COG6, KIAA1217, DLGAP1, RPS6KA2, ATP9A, FOXK2, ERLEC1, DLC1, ADARB2, MDGA2, LOC100507377, PALM2AKAP2, SEZ6L, ADCY2, ESRRG, LRRK2, NKAIN3, SRGAP3, EGFL6, RBFOX1, LEKR1, TLK1, BTG4,
SLC4A5, NIPAL1, DNAJC5, KDM5A, PSD3, CNTN4, LOC100134391, DSCC1, GLIS3, SNX24, NALF1, CERS2, PAIP2B, LINC00316, CDH13, RASGEF1A, FREM1, GALK2, ASAP1, BCAS4, CSMD1, MLIP, CTPS2, LDB3, SIRPA,
CNTN1, KCNH2, ZBTB16, ANXA10, SMAD7, BPIFC, PAX3, CAMKMT, MED12L, ARID1B, BSN, NTRK3, EDA, LOC145845, CHRNA2, CTDSPL, LINGO2, NTN1, OSMR, TAFA1, MAGI1, TBC1D7, LAYN, ASB1, LPO,
LONRF3, RAP1GDS1, SLC6A11, CLEC7A, CSGALNACT2, AFAP1L1, LOC349160, SMG1, LOC284788, CHST11, ZNF423, MPO, TAP1, RBMS1, LHFPL3, LRP1B, GLP2R, SNTG2, CNTN5, CMIP, THSD4, SLC25A21, CA10, TRAK1, SNTG1,
SEMA6A, SUCLG2, KCNIP4, TMEFF2, RPS15A, TOGARAM1, NAV2, TRAM2, BCAS1, FAM124B, SPAG16, C12orf42, GABRG3, OSBPL10, PDGFRL, TENM2, MEF2C, DGKB, CAPS2, CLEC4A, VILL, MAST4, AGR3, ANO7, SEPTIN2,
VWA8, PCLO, ADGRF3, ARHGAP15, COL23A1, FHOD3, LINC01588, DNAI2, ABCC9, MDN1, GALM, SLC13A3, ZDHHC14, DLG2, CLECL1, LOC100288181, PRICKLE2, RELN, SH3GL2, TCF7L1, GAS6, SGMS1, ANO4, ANXA9, CCDC12,
HDAC9, AKAP6, ESRRB, SEL1L2, KLHL3, MACROD2, CACNA1A, LOC100506446, FGF14, ZNF816, PREX1, SLC35F1, CFAP58, STK31, SLC1A1, VTI1A, FHAD1, GORASP2, WDSUB1, POLA1, SORL1, COL6A2, RARRES1, NTM, MTUS2,
TSHZ2, MORN5, CLSTN2, VWC2L, SH3TC2, ZNF681, GLG1, PUM1, CNTNAP2, LINC00583, AMPD3, RHOA, EXOC4, AKAP13, FHIT, TAFA4, SLC9A2, GRM7, ATP1A4, ADD1, SEMA6D, GABRG1, AFF3, LPP, TMTC1,
RAB3C, LINC01550, MAGI2, ATRNL1, CCDC146, SECISBP2L, ZNF365, ACVR1, KDM4D, HCN1, RBM45, PRKCH, SPPL3, ROR2, EPB41, HTR4, ADGRG1, TSPAN9, SYK, SLC38A1, SLC35H1, PSMA8, SP100, ZNF638, PPM1E,
ACYP2, GALNT10, TRDN, SLC22A4, CELF2, PRDM16, ATP2C2, DOCK2, TAF2, DHX57, TTC39C, DOK6, CRTC3, PCDH9, KRT4, AGBL1, DMD, CUBN, TEX14, GDPD4, FBN2, SLC12A8, PRKCE, RCSD1, P2RY14,
GPC4, PDE4D, MATN2, NRG1, ANXA6, DIO3, TRPC4, MRPL19
